Organism: Homo sapiens
Source: Harmonizome dataset HMDB Metabolites of Enzymes
Set type: metabolite
Association: protein-metabolite associations by manual literature curation
Measurement: association by literature curation

Genes (34):
APOA1, APOA4, APOA5, APOB, APOC3, APOE, CD36, CEL, CES1, CETP, CPT1A, CPT1B, CPT2, DGAT1, DGAT2, LIPA, LIPC, LIPE, LIPF, LIPG, LPL, MGLL, MOGAT1, MOGAT2, MOGAT3,
MTTP, P4HB, PLB1, PNLIP, PNLIPRP1, PNLIPRP2, PNPLA3, PNPLA4, SLC27A1

Set: TG(15:0/20:1(11Z)/20:2n6)
Link: http://www.hmdb.ca/metabolites/HMDB43295
